Organism: Rattus norvegicus
Source: Gene Ontology annotations
Aspect: biological process
Further genes annotated only to more specific terms: 369
Evidence codes: IEA electronic annotation; IMP mutant phenotype; ISO sequence orthology

Genes annotated directly (2):
- Ints9 (integrator complex subunit 9): involved in, IEA
- Dmd (dystrophin): involved in, IMP PMID:15149856; ISO

GO term: regulation of cellular response to growth factor stimulus
Any process that modulates the rate, frequency, or extent of a change in state or activity of a cell (in terms of movement, secretion, enzyme production, gene expression, etc.) as a result of a growth factor stimulus.
Identifier: GO:0090287
Parent terms: is a regulation of response to stimulus
Regulates: regulates cellular response to growth factor stimulus
Child terms with annotated genes: regulation of BMP signaling pathway (117); regulation of vascular endothelial growth factor receptor signaling pathway (34); regulation of fibroblast growth factor receptor signaling pathway (38); regulation of neurotrophin TRK receptor signaling pathway (16); negative regulation of cellular response to growth factor stimulus (137); regulation of cellular response to vascular endothelial growth factor stimulus (39); regulation of cellular response to transforming growth factor beta stimulus (178); regulation of cell chemotaxis to fibroblast growth factor (9); regulation of cellular response to hepatocyte growth factor stimulus (1)
